development of animal secondary female sexual characteristics
Rattus norvegicus, Gene Ontology annotations

The process whose specific outcome is the progression of the secondary female sexual characteristics over time, from their formation to the mature structures. In female mammals, examples include growth of axillary and pubic hair, breast development and menstrual periods. Their development occurs in response to sex hormone secretion.

Identifier: GO:0046543
Synonyms: development of secondary female sexual characteristics; development of secondary female sexual characteristics, sensu Metazoa
Parent terms: is a development of animal secondary sexual characteristics; part of female sex differentiation
Child terms with annotated genes: thelarche (6)
Aspect: biological process
Evidence codes: IMP mutant phenotype; ISO sequence orthology

Genes annotated directly (4):
- Irf2bpl (interferon regulatory factor 2 binding protein-like): involved in, IMP PMID:17627301
- Nell2 (neural EGFL like 2): involved in, IMP PMID:18547942
- Stat5a (signal transducer and activator of transcription 5A): acts upstream of or within, ISO
- Stat5b (signal transducer and activator of transcription 5B): acts upstream of or within, ISO

Further genes annotated to more specific terms (6):
- Areg (amphiregulin)
- Med1 (mediator complex subunit 1)
- Tgfb1 (transforming growth factor, beta 1)
- Phb2 (prohibitin 2)
- Wnt5a (Wnt family member 5A)
- Ncoa3 (nuclear receptor coactivator 3)
